BSN (Homo sapiens): relations recorded in MSigDB transcription factor motif sets

BSN has its expression controlled by ATF2; ATF4; FOXO4; GATA1; GATA6; GTF3A; HLF; NFIL3; NRF1; SOX9.